Organism: Saccharomyces cerevisiae S288C
Source: Gene Ontology annotations
Aspect: biological process
Evidence codes: IBA biological aspect of ancestor; IMP mutant phenotype; TAS traceable author statement

Genes annotated directly (7):
- CMC2 (Cmc2p): involved in, IMP PMID:19703468
- COA4 (Coa4p): involved in, IMP PMID:19703468
- COX23 (Cox23p): involved in, IMP PMID:19703468; IBA
- MDM35 (Mdm35p): involved in, IMP PMID:19703468
- OMA1 (metalloendopeptidase): involved in, IMP PMID:26365306
- PIM1 (ATP-dependent Lon protease PIM1): involved in, TAS PMID:9620272
- SOM1 (Som1p): involved in, IMP PMID:19703468

Further genes annotated to more specific terms (60):
MZM1, COX14, COA2, PET111, RCF2, CBP6, ATP18, ATP14, OXA1, CBP4, CMC1, SHY1, CBP3, FMP32, BCS1, PET122, ATP23, SDH7, COX17, QCR7, COX18, COA3, PET191, CBS1, MRP7,
SSC1, TCM62, PET309, ATP10, COX16, ISA2, SDH5, COI1, COX12, TAZ1, PET100, COX11, SCO2, COX19, SCO1, ATP12, FMP10, FMP25, COA6, PET117, ATP11, ATP25, COX4, INA22, MRPL35,
RCF1, FMC1, SDH6, QCR9, COX13, INA17, COA1, COX20, MSS51, SDH8

GO term: mitochondrial respiratory chain complex assembly
The aggregation, arrangement and bonding together of a set of components to form a mitochondrial respiratory chain complex or between respiratory chain complexes to form high-order structures.
Identifier: GO:0033108
Parent terms: is a protein-containing complex assembly; part of mitochondrion organization
Child terms with annotated genes: mitochondrial proton-transporting ATP synthase complex assembly (12); mitochondrial respiratory chain complex IV assembly (34); mitochondrial respiratory chain complex III assembly (12); mitochondrial respiratory chain complex II assembly (5); mitochondrial respirasome assembly (4)
